# spondylocostal dysostosis 2

Organism: Rattus norvegicus
Source: Rat Genome Database disease ontology annotations
Evidence codes: ISO sequence orthology

A spondylocostal dysostosis that has material basis in homozygous or compound heterozygous mutation in the MESP2 gene on chromosome 15q26.1.

Genes annotated directly (1):
- Mesp2 (mesoderm posterior bHLH transcription factor 2): ISO from OMIM; ISO from ClinVar PMID:18485326

Identifier: DOID:0112362
Synonyms: MESP2-RELATED CONDITION; SCDO2; spondylocostal dysostosis 2, autosomal recessive; spondylocostal dysostosis type 2
Parent terms: is a Spondylocostal Dysostosis, Autosomal Recessive
